GOBP_SPERMATID_DIFFERENTIATION
Homo sapiens, MSigDB 2026.2.Hs, GO biological process

spermatid differentiation

Exact source: GO:0048515

Members (208):
ABHD2, ACRBP, ACTL7A, ACTL9, ADAD2, ADAM7, ADCY10, ADGB, ADGRG2, AGFG1, AGFG2, ARMC12, ARMC2, ARMC3, AXDND1, BBOF1, BBS2, BBS4, BRDT, BSPH1, CABYR, CATSPER1, CATSPER2, CATSPER3, CATSPER4,
CATSPERB, CATSPERD, CATSPERE, CATSPERG, CATSPERH, CATSPERQ, CATSPERT, CATSPERZ, CCDC136, CCDC146, CCDC159, CCDC178, CCDC181, CCDC38, CCDC42, CCDC62, CCDC63, CCER1, CCIN, CCR6, CDYL, CEP128, CEP131, CEP57, CFAP157,
CFAP20, CFAP206, CFAP43, CFAP44, CFAP47, CFAP53, CFAP54, CFAP58, CFAP61, CFAP65, CFAP69, CFAP97D1, CFTR, CHD5, CHN2, CIB1, CYLC1, DDX25, DDX6, DEFB1, DHH, DNAH1, DNAH12, DNAH3, DNAH7,
DNALI1, DNHD1, DPY19L2, DPY19L2P2, DRC7, DRC9, DYNLL1, DZIP1, EFCAB9, EIF4G3, ELSPBP1, EPC1, FAM170A, FAM9A, FAM9B, FAM9C, FNDC3A, FNDC8, FSIP2, FXR1, GALNTL5, GARIN1A, GARIN1B, GK2, GLI1,
H1-7, H2BC1, HSPA2, IFT81, ING2, IQCF1, IQCN, IZUMO3, JAM2, KAT5, KLC3, KNL1, LRRC46, MAST2, MEIG1, MEIOC, MKKS, MNS1, MYCBPAP, NECTIN2, NME5, NPHP1, NSUN7, OSBP2, PAEP,
PAFAH1B1, PCSK4, PDCL2, PFN4, PIWIL1, PLD6, PLN, PRKACA, PRM1, PRM2, PSME4, PTCH1, PYGO1, RBM46, RFX2, RHBDD1, RIMBP3, RIMBP3B, RIMBP3C, RNF8, ROPN1, ROPN1B, ROPN1L, RSPH1, RSPH6A,
SBF1, SEC23IP, SELENOF, SEMG1, SEMG2, SEPTIN12, SEPTIN14, SEPTIN4, SLC26A3, SLC26A6, SLC9A8, SMARCA2, SOX30, SPACA1, SPACDR, SPAG17, SPANXB1, SPATA16, SPEF2, SPEM1, SPEM3, SPINK2, SPPL2C, SRPK1, STK33,
SUFU, SUN5, SYCP3, TBC1D21, TCP11, TCP11X1, TCP11X2, TDRD5, TMEM119, TMPRSS12, TNP1, TNP2, TPGS1, TSSK1B, TSSK2, TSSK3, TSSK4, TSSK6, TTC12, TTC21A, TTLL1, TTLL5, TUBA8, TUBG1, VDAC3,
VPS13B, VPS54, YIF1B, YTHDC2, ZMYND12, ZMYND15, ZPBP, ZPBP2
